# muscle cell of abdominal 5 lateral transverse muscle 4

Organism: Drosophila melanogaster
Source: FlyBase phenotype annotations (phenotypic class, or the anatomical structure affected)

Any muscle cell (FBbt:00005074) that is part of some abdominal 5 lateral transverse muscle 4 (FBbt:00058666).

Genes whose perturbation gives this phenotype (2):
- Dr (Drop): Dr<Δ68> PMID:9486795
- numb (numb): numb<1> PMID:9428422

Identifier: FBbt:00000859
Synonyms: A5 LT4 cell
Parent terms: is a muscle cell of A1-7 lateral transverse muscle 4; is a abdominal 5 lateral transverse muscle cell; part of abdominal 5 lateral transverse muscle 4
